Aplasia/hypoplasia of the extremities
Homo sapiens, Human Phenotype Ontology gene annotations

Absence (due to failure to form) or underdevelopment of the extremities.

Identifier: HP:0009815
Synonyms: Absent/small extremities; Absent/underdeveloped extremities; Short or absent limbs; Shortened limbs
Parent terms: is a Aplasia/hypoplasia involving the skeleton; is a Abnormality of limbs
Child terms with annotated genes: Limb undergrowth (252); Amelia (6); Peromelia (2); Phocomelia (9); Acromelia (6); Aplasia/hypoplasia involving bones of the extremities (716)
Further genes annotated only to more specific terms: 757

Genes with this phenotype in their diseases (4):
- WNT7A (Wnt family member 7A): phocomelia, Schinzel type (OMIM:276820, obligate)
- FGFR3 (fibroblast growth factor receptor 3): hypochondroplasia (OMIM:146000)
- COL2A1 (collagen type II alpha 1 chain): Kniest dysplasia (ORPHA:485, frequent)
- KIF22 (kinesin family member 22): Spondyloepimetaphyseal dysplasia with joint laxity, leptodactylic type (ORPHA:93360, frequent)
